nephrotic syndrome type 2
Caenorhabditis elegans, Alliance of Genome Resources disease annotations

A familial nephrotic syndrome characterized by steroid resistance and childhood onset of proteinuria, hypoalbuminemia, hyperlipidemia, and edema that has material basis in homozygous or compound heterozygous mutation in the NPHS2 gene encoding podocin on chromosome 1q25-q31.

Identifier: DOID:0080379
Synonyms: NPHS2; NPHS2-related condition; SRN1; steroid-resistant nephrotic syndrome; steroid-resistant nephrotic syndrome, autosomal recessive; steroid-resistant nephrotic syndrome, familial idiopathic
Parent terms: is a autosomal recessive disease; is a focal segmental glomerulosclerosis; is a familial nephrotic syndrome
Evidence codes: IEA electronic annotation

Associated genes (7):
- sto-2 (Stomatin-2): implicated via orthology, IEA based on NPHS2 (Hsa)
- plc-1 (1-phosphatidylinositol 4,5-bisphosphate phosphodiesterase epsilon-1;Phosphoinositide phospholipase C): implicated via orthology, IEA based on PLCE1 (Hsa)
- trp-1 (Transient receptor ion channel domain-containing protein;Transient-receptor-potential-like protein): implicated via orthology, IEA based on TRPC6 (Hsa)
- nex-2 (Annexin): marker via orthology, IEA based on ANXA5 (Hsa)
- sto-1 (Band 7 domain-containing protein;Stomatin-1): implicated via orthology, IEA based on NPHS2 (Hsa)
- paf-1 (1-alkyl-2-acetylglycerophosphocholine esterase): implicated via orthology, IEA based on PLA2G7 (Hsa)
- paf-2 (Platelet-activating factor acetylhydrolase homolog 2): implicated via orthology, IEA based on PLA2G7 (Hsa)
